# development of primary male sexual characteristics

Organism: Homo sapiens
Source: Harmonizome dataset GO Biological Process Annotations 2025
Set type: biological process
Association: gene-biological process associations from curated gene annotations
Measurement: association by literature curation

Genes (47):
ADAM18, ADAM2, ADAM20, ADAM21, ADAM29, ADAM30, ADAM32, AKR1C3, AREG, BIK, CSDE1, DNAAF11, FGF9, FSHR, GATA1, GATA3, GATA4, GATA6, INHBA, KIT, KITLG, LHB, LHCGR, LHFPL2, LRP2,
MAMLD1, MEA1, MSH2, NCOA4, NR0B1, NR5A1, PRKACG, RBMY1B, SIX4, SOX15, SOX8, SOX9, SRD5A2, TEX19, TFAP2C, TGFB2, UTF1, WNT2B, WNT4, WNT5A, WT1, ZFP42

Link: http://amigo.geneontology.org/amigo/term/GO:0046546
